Gene list: bacteroid
Species: Homo sapiens
Database: Harmonizome dataset TISSUES Text-mining Tissue Protein Expression Evidence Scores
Description: An irregularly shaped bacterium (as a rhizobium) found especially in root nodules of legumes. (BRENDA Tissue and Enzyme Source Ontology, BTO_0000109)
Set type: tissue
Association: protein-tissue associations from automated text-mining of biomedical literature
Measurement: association by text-mining

Genes (145):
ATN1, GLUL, NLRX1, NLRP14, NEGR1, CLEC3A, MDH2, CLEC2B, CLEC10A, MDH1, SETD2, LRP3, ASNS, PCK2, SPIN3, PCK1, TREH, PRODH, XDH, BDH1, IDH2, PRPF40B, CLPB, PYCR1, ACSS2,
MORF4, NOC2L, ALDH5A1, NLRC3, ANKS1B, RBKS, HMGA2, DCT, NLRP9, NTSR1, IDH3G, IDH3A, IDH3B, ME2, PHGDH, ME1, SCO1, BDH2, CLPX, ALDOA, ME3, ZBTB25, PYCR2, NLRC5, ACAT1,
PYCR3, OGDH, FZR1, ALAS2, NMS, CHDH, GOT1, UGP2, PTDSS2, IFNE, MTHFD1, NAA15, GOT1L1, DNAH8, GOT2, ACAA2, ALAS1, TRIM47, DECR1, TAS1R1, CA5A, CAT, NAGS, RACK1, ALDH1B1,
CS, HAO2, HAO1, ATG4C, SERPINF2, FICD, PSAT1, SH2D3A, EMP2, GSS, GUSB, ADSL, CYP2B6, VIT, AMT, CRNN, FBP1, SLC11A2, ALDH3A2, SUOX, HAL, ALAD, ACAA1, NIN, CA5B,
ENTPD5, SOD2, IMPA1, NIT1, RAB1A, GART, IRF6, SDHA, LXN, MIP, BCKDHB, LRBA, PGD, ENTPD1, COL18A1, SHMT2, DMPK, KCNJ3, CA8, CA14, CCL1, LPP, AKAP13, HSPD1, CA6,
CA7, CA12, ALDH1A1, SCP2, PAPSS1, NOL3, PFKM, MGAM, PTH1R, AOX1, NDUFAB1, CA13, CHKA, HMBS, FDX1, ERN1, HK1, CDIPT, GCLC, RTN4R
